Gene list: nucleoside phosphate metabolic process
Species: Homo sapiens
Database: Harmonizome dataset GO Biological Process Annotations 2025
Description: The chemical reactions and pathways involving any phosphorylated nucleoside. (Gene Ontology, GO_0006753)
Link: http://amigo.geneontology.org/amigo/term/GO:0006753
Set type: biological process
Association: gene-biological process associations from curated gene annotations
Measurement: association by literature curation

Genes (32):
ACSM1, DCK, REXO2, ACOT9, NUDT14, ACSM2B, ACOT1, BAAT, CROT, ACSF2, PARG, ACOT8, ACSM2A, GLYAT, ACSM6, ACSM5, OXSM, ACOT6, ACSM3, ACOT11, MLYCD, ACOT2, ACSM4, SOAT1, NUDT5,
ACLY, ACSL6, NUDT15, ACOT12, ACOT4, GPAT4, ACOT7
